adenomatous
Homo sapiens, Harmonizome dataset GeneRIF Biological Term Annotations

Set type: biological term
Association: gene-biological term associations from literature-supported statements describing functions of genes
Measurement: association by literature curation

Genes (70):
- PTGS2 (prostaglandin-endoperoxide synthase 2)
- CTNNB1 (catenin beta 1)
- KRAS (KRas proto-oncogene, GTPase)
- SCRIB (scribble planar cell polarity protein)
- CSNK2B (casein kinase 2 beta)
- RETN (resistin)
- USP15 (ubiquitin specific peptidase 15)
- IGF2 (insulin like growth factor 2)
- ORAI1 (ORAI calcium release-activated calcium modulator 1)
- ADIPOQ (adiponectin, C1Q and collagen domain containing)
- MGMT (O-6-methylguanine-DNA methyltransferase)
- DNAJA3 (DnaJ heat shock protein family (Hsp40) member A3)
- NPR2 (natriuretic peptide receptor 2)
- STIM1 (stromal interaction molecule 1)
- MIR192 (microRNA 192)
- SSTR5 (somatostatin receptor 5)
- NPPC (natriuretic peptide C)
- MIR20B (microRNA 20b)
- STAT1 (signal transducer and activator of transcription 1)
- LEP (leptin)
- PTEN (phosphatase and tensin homolog)
- CTNNBIP1 (catenin beta interacting protein 1)
- SLC7A5 (solute carrier family 7 member 5)
- MUTYH (mutY DNA glycosylase)
- ERG (ETS transcription factor ERG)
- MMP9 (matrix metallopeptidase 9)
- AXIN1 (axin 1)
- MIR126 (microRNA 126)
- TP63 (tumor protein p63)
- ALOX5 (arachidonate 5-lipoxygenase)
- BTRC (beta-transducin repeat containing E3 ubiquitin protein ligase)
- MUC1 (mucin 1, cell surface associated)
- MUC6 (mucin 6, oligomeric mucus/gel-forming (gene/pseudogene))
- COL11A1 (collagen type XI alpha 1 chain)
- TGFB1 (transforming growth factor beta 1)
- GHR (growth hormone receptor)
- IFNG (interferon gamma)
- PLA2G4A (phospholipase A2 group IVA)
- TP53 (tumor protein p53)
- AIP (AHR interacting HSP90 co-chaperone)
- PRKN (parkin RBR E3 ubiquitin protein ligase)
- LCN2 (lipocalin 2)
- POLD1 (DNA polymerase delta 1, catalytic subunit)
- BRAF (B-Raf proto-oncogene, serine/threonine kinase)
- SERPINE1 (serpin family E member 1)
- VHL (von Hippel-Lindau tumor suppressor)
- XIAP (X-linked inhibitor of apoptosis)
- MIR145 (microRNA 145)
- APC2 (APC regulator of Wnt signaling pathway 2)
- MUC5AC (mucin 5AC, oligomeric mucus/gel-forming)
- ESR1 (estrogen receptor 1)
- PLA2G2A (phospholipase A2 group IIA)
- POPDC1 (popeye domain cAMP effector 1)
- INS (insulin)
- CDH1 (cadherin 1)
- EPO (erythropoietin)
- CSNK2A2 (casein kinase 2 alpha 2)
- APC (APC regulator of Wnt signaling pathway)
- PSCA (prostate stem cell antigen)
- PSG9 (pregnancy specific beta-1-glycoprotein 9)
- CYP19A1 (cytochrome P450 family 19 subfamily A member 1)
- POLE (DNA polymerase epsilon, catalytic subunit)
- ABCB1 (ATP binding cassette subfamily B member 1)
- SRPX (sushi repeat containing protein X-linked)
- TRPC1 (transient receptor potential cation channel subfamily C member 1)
- CCND1 (cyclin D1)
- WNT1 (Wnt family member 1)
- MIR320A (microRNA 320a)
- MUC2 (mucin 2, oligomeric mucus/gel-forming)
- EGFR (epidermal growth factor receptor)
